Organism: Homo sapiens
Source: Enrichr library PFOCR Pathways 2023
Set type: genes read from a pathway figure of a published paper
Resource: https://pfocr.wikipathways.org/

Genes (21):
CGAS, DDX60, GPR55, IFNA1, IFNAR1, IFNAR2, IRF3, IRF9, MAVS, RIGI, RNF135, SFPQ, STAT1, STAT2, TBK1, TLR3, TRAF2, TRAF5, TRAF6, TRIM25, TYK2

Gene set: PMC7415804 F2
Study: PMC7415804
